glycogen phosphorylase activity
Xenopus tropicalis, Gene Ontology annotations

Catalysis of the reaction: glycogen + phosphate = maltodextrin + alpha-D-glucose 1-phosphate.

Identifier: GO:0008184
Parent terms: is a 1,4-alpha-oligoglucan phosphorylase activity
Aspect: molecular function
Evidence codes: IBA biological aspect of ancestor; IEA electronic annotation

Genes annotated directly (3):
- pygb (''pygb''glycogen phosphorylase B): enables, IEA; IBA
- pygl (phosphorylase, glycogen, liver): enables, IEA; IBA
- pygm (phosphorylase, glycogen, muscle): enables, IEA; IBA
